# Lyn

Organism: Mus musculus
Source: miEAA, NPInter mature

microRNAs (12):
mmu-miR-10b-5p mmu-miR-188-5p mmu-miR-204-5p mmu-miR-211-5p mmu-miR-216a-5p mmu-miR-216b-5p mmu-miR-33-5p mmu-miR-338-3p mmu-miR-486a-5p mmu-miR-490-3p mmu-miR-7061-3p mmu-miR-7670-3p
